# parahydroxy phenylacetate

Organism: Homo sapiens
Source: Probes & Drugs

Targets (6):
- CAMK2A (calcium/calmodulin dependent protein kinase II alpha): biochemical pActivity 5.68
- MTCA1: biochemical pActivity 4.97
- ORA1: biochemical pActivity 5.72
- CAN2: biochemical pActivity 6.05
- NCE103: biochemical pActivity 5.99
- CA2 (carbonic anhydrase 2): biochemical pActivity 4.99
